Organism: Homo sapiens
Source: GeneSigDB
Tissue: Stem Cell
Study organism: Human
Platform: affy_U133A
Source paper: PMID 18667080, TableS31

Genes (28):
- CD24P4 (CD24 molecule pseudogene 4)
- CDK1 (cyclin dependent kinase 1)
- COL11A1 (collagen type XI alpha 1 chain)
- DCT (dopachrome tautomerase)
- DKK3 (dickkopf Wnt signaling pathway inhibitor 3)
- DPYSL2 (dihydropyrimidinase like 2)
- DPYSL3 (dihydropyrimidinase like 3)
- EDNRB (endothelin receptor type B)
- FEN1 (flap structure-specific endonuclease 1)
- FST (follistatin)
- FZD1 (frizzled class receptor 1)
- GPM6B (glycoprotein M6B)
- KPNA2 (karyopherin subunit alpha 2)
- KRT15 (keratin 15)
- LTBP2 (latent transforming growth factor beta binding protein 2)
- MCAM (melanoma cell adhesion molecule)
- NFATC1 (nuclear factor of activated T cells 1)
- PCDH8 (protocadherin 8)
- PHLDA1 (pleckstrin homology like domain family A member 1)
- PRC1 (protein regulator of cytokinesis 1)
- RHEB (Ras homolog, mTORC1 binding)
- RRM2 (ribonucleotide reductase regulatory subunit M2)
- SLC4A7 (solute carrier family 4 member 7)
- TOP2A (DNA topoisomerase II alpha)
- TOX3 (TOX high mobility group box family member 3)
- TYMS (thymidylate synthetase)
- WIF1 (Wnt inhibitory factor 1)
- ZWINT (ZW10 interacting kinetochore protein)

Signature: StemCell_Kocer08_44genes
Table S3. List of the genes that are differentially expressed in à6+/MHCI+cells vs. à6+/MHCI- cells and also expressed in human hair follicle SCs (HHFSC). \-\"sign indicates that the gene is upregulated in à6+/MHCI- cells. The numbers that show the difference in the level of gene expression are in log2 scale."
